SUMO activating enzyme activity
Xenopus laevis, Gene Ontology annotations

Catalysis of the activation of the proteolytically processed small ubiquitin-related modifier SUMO, through the formation of an ATP-dependent high-energy thiolester bond.

Identifier: GO:0019948
Synonyms: SMT3 activating enzyme; SUMO E1 activator enzyme
Parent terms: is a ubiquitin-like modifier activating enzyme activity
Aspect: molecular function
Evidence codes: IEA electronic annotation; ISS sequence or structural similarity

Genes annotated directly (3):
- sae1.L (SUMO1 activating enzyme subunit 1 L homeolog): contributes to, ISS
- uba2.L (ubiquitin like modifier activating enzyme 2 L homeolog): enables, IEA; ISS
- uba2.S (ubiquitin like modifier activating enzyme 2 S homeolog): enables, IEA
